enflurane
Homo sapiens, DSigDB

Evidence: approved drug, PubChem bioassay activity

Targets (23):
- GABRA1 (gamma-aminobutyric acid type A receptor subunit alpha1)
- GABRA2 (gamma-aminobutyric acid type A receptor subunit alpha2)
- GABRA3 (gamma-aminobutyric acid type A receptor subunit alpha3)
- GABRA4 (gamma-aminobutyric acid type A receptor subunit alpha4)
- GABRA5 (gamma-aminobutyric acid type A receptor subunit alpha5)
- GABRA6 (gamma-aminobutyric acid type A receptor subunit alpha6)
- GABRB1 (gamma-aminobutyric acid type A receptor subunit beta1)
- GABRB2 (gamma-aminobutyric acid type A receptor subunit beta2)
- GABRB3 (gamma-aminobutyric acid type A receptor subunit beta3)
- GABRD (gamma-aminobutyric acid type A receptor subunit delta)
- GABRE (gamma-aminobutyric acid type A receptor subunit epsilon)
- GABRG1 (gamma-aminobutyric acid type A receptor subunit gamma1)
- GABRG2 (gamma-aminobutyric acid type A receptor subunit gamma2)
- GABRG3 (gamma-aminobutyric acid type A receptor subunit gamma3)
- GABRP (gamma-aminobutyric acid type A receptor subunit pi)
- GABRQ (gamma-aminobutyric acid type A receptor subunit theta)
- GLRA1 (glycine receptor alpha 1)
- GLRB (glycine receptor beta)
- KCNK10 (potassium two pore domain channel subfamily K member 10)
- KCNK18 (potassium two pore domain channel subfamily K member 18)
- KCNK2 (potassium two pore domain channel subfamily K member 2)
- KCNK3 (potassium two pore domain channel subfamily K member 3)
- KCNK9 (potassium two pore domain channel subfamily K member 9)
